Organism: Homo sapiens
Source: Enrichr library GO Biological Process 2026
Set type: genes annotated to a Gene Ontology biological process
Resource: http://www.geneontology.org/

Genes (17):
- CD200 (CD200 molecule)
- CD46 (CD46 molecule)
- FBLN1 (fibulin 1)
- FN1 (fibronectin 1)
- HIF1A (hypoxia inducible factor 1 subunit alpha)
- IL13 (interleukin 13)
- IL13RA2 (interleukin 13 receptor subunit alpha 2)
- IL37 (interleukin 37)
- LGALS9 (galectin 9)
- LILRB1 (leukocyte immunoglobulin like receptor B1)
- PTGS2 (prostaglandin-endoperoxide synthase 2)
- SERPINF2 (serpin family F member 2)
- SMAD3 (SMAD family member 3)
- SMAD4 (SMAD family member 4)
- TGFB2 (transforming growth factor beta 2)
- TMEM219 (transmembrane protein 219)
- XCL1 (X-C motif chemokine ligand 1)

Set: Regulation of Transforming Growth Factor Beta Production (GO:0071634)
